Organism: Homo sapiens
Source: Probes & Drugs

Targets (4):
- ERBB2 (erb-b2 receptor tyrosine kinase 2): cellular pActivity 5.72
- ERBB3 (erb-b2 receptor tyrosine kinase 3): cellular pActivity 5.72
- ERBB4 (erb-b2 receptor tyrosine kinase 4): cellular pActivity 5.72
- EGFR (epidermal growth factor receptor): cellular pActivity 5.72

Compound: TPKI-63
